# Slc10a7

Organism: Mus musculus
Source: miEAA, miRTarBase mature

microRNAs (2):
- mmu-miR-17-5p
- mmu-miR-9-5p
